Organism: Homo sapiens
Source: Gene Ontology annotations
Aspect: biological process
Evidence codes: IEA electronic annotation; ISS sequence or structural similarity

Genes annotated directly (1):
- OSR1 (odd-skipped related transcription factor 1): involved in, ISS; IEA

GO term: renal vesicle progenitor cell differentiation
The process in which relatively unspecialized cells acquire specialized structural and/or functional features that characterize the renal vesicle progenitor cells of the kidney as it progresses from its formation to the mature state. A renal vesicle progenitor cell is a cell that will give rise to terminally differentiated cells of the renal vesicle without self-renewing.
Identifier: GO:0072184
Parent terms: is a cell differentiation involved in kidney development; part of renal vesicle development
